Organism: Gallus gallus
Source: Gene Ontology annotations
Aspect: cellular component
Evidence codes: IEA electronic annotation; ISS sequence or structural similarity

Genes annotated directly (2):
- LAMA4 (laminin subunit alpha 4): part of, IEA
- LAMB1 (laminin subunit beta 1): part of, IEA; ISS

GO term: laminin-411 trimer
A laminin complex composed of alpha4, beta1 and gamma1 polypeptide chains.
Identifier: GO:0043257
Synonyms: laminin-411 complex; laminin-8 complex
Parent terms: is a laminin trimer
